Gene set: GOCC_PRONUCLEUS
Species: Homo sapiens
Database: MSigDB 2026.2.Hs, GO cellular component
Description: pronucleus
Exact source: GO:0045120

Members (16):
- AKAP8 (A-kinase anchoring protein 8)
- CCNA2 (cyclin A2)
- CENPF (centromere protein F)
- DPPA3 (developmental pluripotency associated 3)
- EED (embryonic ectoderm development)
- EZH2 (enhancer of zeste 2 polycomb repressive complex 2 subunit)
- HNF1A (HNF1 homeobox A)
- HNRNPL (heterogeneous nuclear ribonucleoprotein L)
- HSF1 (heat shock transcription factor 1)
- METTL23 (methyltransferase 23, arginine)
- PLCZ1 (phospholipase C zeta 1)
- RIF1 (replication timing regulatory factor 1)
- SLC2A1 (solute carrier family 2 member 1)
- STPG4 (sperm-tail PG-rich repeat containing 4)
- TBP (TATA-box binding protein)
- TET3 (tet methylcytosine dioxygenase 3)
